phospholipase C-activating serotonin receptor signaling pathway
Canis lupus familiaris, Gene Ontology annotations

A phospholipase C-activating receptor G protein-coupled receptor signaling pathway initiated by serotonin binding to its receptor on the surface of a target cell, and ending with the regulation of a downstream cellular process, e.g. transcription.

Identifier: GO:0007208
Parent terms: is a phospholipase C-activating G protein-coupled receptor signaling pathway; is a G protein-coupled serotonin receptor signaling pathway
Aspect: biological process
Evidence codes: IBA biological aspect of ancestor; IEA electronic annotation; ISS sequence or structural similarity

Genes annotated directly (5):
- HTR2C (5-hydroxytryptamine receptor 2C): involved in, IBA; IEA; ISS
- HTR2A (5-hydroxytryptamine receptor 2A): involved in, IBA; IEA
- HTR2B (5-hydroxytryptamine receptor 2B): involved in, IBA; IEA
- HTR1B (5-hydroxytryptamine receptor 1B): involved in, IEA
- GNAQ (G protein subunit alpha q): involved in, IEA
